# OAW28

Organism: Homo sapiens
Source: Harmonizome dataset CCLE Cell Line Gene CNV Profiles
Set type: cell line
Association: gene-cell line associations by copy number variation of gene across cell lines
Measurement: copy number variation by microarray

High copy number (1077):
STRAP, YWHAE, PLA2R1, SKP1P2, PITPNA-AS1, PITPNA, MGST1, TANK, CD302, INPP5K, PBX3, MYO1C, TRARG1, CRK, EPS8, LMO3, MARCHF7, PTPRO, BHLHA9, DERA, RBMS1, ABR, MIR4785, PARP12, STOM,
GSN, ART4, C12orf60, SMCO3, ERP27, ARHGDIB, PDE6H, MGP, RERG, SLC15A5, ITGB6, PIK3C2G, C5, FBXW2, LOC100288842, PSMD5, CUTALP, TRAF1, PHF19, CNTRL, RAB14, CAMP, MIR4443, CDC25A, ZNF589,
MAP4, NR4A2, GPD2, SCHIP1, IQCJ-SCHIP1, PLAGL2, TSPYL3, POFUT1, KIF3B, TARBP1, LINC01354, MIR4753, COA6, GGPS1, TBCE, B3GALNT2, MIR4671, NOL4L, ASXL1, SLC35F3, UGCG, ERMN, CCM2L, HCK, MEGF9,
CDK5RAP2, CAPZA3, PLCZ1, PTPN11, XKR7, SPINK8, NME6, ACVR1C, SFRP1, DAPL1, TAF4B, RNF170, MIR4469, THAP1, TM9SF4, CYTIP, ARID4B, LINC00184, IRF2BP2, LINC01132, CDH2, GALNT5, RABEPK, PPP6C, SMIM19,
SCAI, DKK4, POLB, VDAC3, SLC20A2, MIR181B2, MIR181A2, MIR181A2HG, GOLGA1, OLFML2A, NR6A1, SPP2, AEBP2, LOC100129034, PSMB7, NEK6, RPRM, GPAT4, GOLGA7, GINS4, ACVR1, RERGL, UPP2, MAPKAP1, LMX1B,
HOOK3, CHRNB3, CHRNA6, POMK, HGSNAT, FNTA, PKP4, PLAT, POTEA, ADGRD2, NR5A1, LOC100144595, MIR548M, TENT5D, TBX22, IKBKB, CCDC148-AS1, ARPC5L, RPL35, WDR38, KCNJ3, PLEKHA5, AP3M2, NKX6-3, MIR486-1,
TSNAX-DISC1, DISC1, MIR2861, CDK9, MIR3960, ENG, FPGS, CFAP157, TTC16, PTRH1, SH2D3C, TOR2A, MIR3911, NRON, MVB12B, LHX2, ZBTB34, ZBTB43, MIR3974, DEFB116, DEFB115, TRPM8, OR2T35, HSPA5, TGIF2LX,
CCDC148, RPL12, SNORA65, ZNF79, LRSAM1, NIBAN2, TCAF2, ZMAT4, STXBP1, MRRF, PTGS1, OR1L1, OR1J4, OR1B1, OR1J2, OR1J1, OR1L8, OR1L3, OR1Q1, OR1N2, OR1N1, OR1L4, DAB2IP, MIR4478, RBM18,
LHX6, MORN5, GGTA1P, LINC00028, REM1, DEFB124, DEFB123, DEFB121, DEFB118, DEFB119, DEFB122, MIR601, CRB2, OR1L6, OR5C1, OR1K1, MAP7D1, TRAPPC3, GAPVD1, SLC2A8, GARNL3, ANGPTL2, RABGAP1, GPR21, STRBP,
ZBTB26, MIR600HG, ZBTB6, RC3H2, MIR600, SNORD90, PDCL, NDUFA8, HM13, COX4I2, ID1, MIR3193, MIR548O2, HM13-AS1, MCTS2, GALNT13, TTLL11, RALGPS1, TEKT2, COL8A2, ADPRS, SRGAP1, KAT6A, TBXAS1, AGO1,
AGO3, NRXN1, SH3BGRL, BRWD3, HMGN5, ANK1, RBM34, ARHGAP8, DENND1A, LINC01122, KDM7A, DIO2, DIO2-AS1, PDRG1, NDUFB1, CPSF2, ATXN3, ZXDB, CEBPD, CLXN, ZBTB11-AS1, ZBTB11, RPL24, TTLL9, LOC439994,
DUSP15, PDCL3P4, KCTD1, FOXS1, MYLK2, TRIM49, ZC3H18, CEP97, NXPE3, LY75-CD302, LY75, UBE2V2, TPX2, RRAGB, MCM4, NFKBIZ, LOC152225, UQCRBP1, MAP4K3, LRRTM1, SNORA14B, TOMM20, CATSPERB, TRIP11, FOXR2,
BCL2L1, RNF152, LINC00293, NRXN3, MAP10, NTPCR, SIPA1L2, SLCO1B3, PPDPFL, LOC100287846, ZPLD1, PRKDC, FAAH2, SLC8A1, USP51, SEL1L, TC2N, FBLN5, LOC728730, PPP4R3A, UBQLN2, KLF8, MAGEH1, MIR4536-1, MIR4264,
GOLT1B, SPX, RECQL, GLIS3, TMEM178A, THUMPD2, WNK3, PAGE3, PAGE5, VCF2, MTRNR2L10, ITIH6, TMEM35B, LOC653160, DISC2, GPR68, LINC01465, MIRLET7I, MON2, FBXO11, CCDC88C, PYROXD1, H3-5, AVPR1A, YARS2,
FGD4, FOXN2, PPP1R21, STON1, SNAI2, P2RY13, SPIN3, SLCO1B7, ALG10, EXOC8, SPRTN, SLCO1B1, LRPPRC, TSR2, FGD1, PAGE2B, PFKFB1, SNORA11, MAGED2, TRO, LHCGR, RPS6KA5, LINC01121, TM4SF1, DGLUCY,
SNORA11B, MIR548AD, MSH6, ZMYM6, KICS2, SIAH2, PCNX2, USP19, QARS, DALRD3, WDR6, MIR425, NDUFAF3, MIR191, IMPDH2, CALM2, LINC01118, P4HTM, MCFD2, LINC01119, TTC7A, QRICH1, SLC8A1-AS1, TM4SF18, IAPP,
RESF1, ETFBKMT, AMN1, TMEM14EP, DNM1L, PKP2, LDHB, GYS2, SLCO1A2, DLGAP3, SMIM12, GPR87, STK35, GPR171, P2RY14, STEAP2, LOC388942, LINC02877, P2RY12, CP, BRINP1, IGSF10, MIR5186, SPIN2B, LOC728819,
GTF2A1L, DYNC2LI1, ABCG5, PLEKHH2, BICD1, PREPL, PGBD5, PPM1B, SLC3A1, TTC13, ARV1, LINC02898, MIR1182, FAM89A, FSAF1, GNPAT, LOC149373, SIX3, SPIN2A, SIX2, MBNL1-AS1, KCNG3, RBM24, GREM2, GNL3L,
ALAS2, APEX2, WWTR1-AS1, AADACL2, KCNJ8, PDE3A, SLCO1C1, ERICH6, PRR5-ARHGAP8, CCDC71, LAMB2, LAMB2P1, KLHDC8B, CIMIP7, STPG4, TGM6, SNORD119, SNRPB, STON1-GTF2A1L, SYT10, TGM3, EPCAM, MIR559, KCNK12, FOXD4,
ARIH2, ERLEC1, CHAC2, PPM1H, ZNG1A, DENND5B-AS1, ARIH2OS, DOCK8-AS1, RXYLT1, ARHGEF26, CLRN1, CLRN1-AS1, GCLC, CAP2, AADACP1, CAPN9, SRBD1, IFNAR1, MIR1537, PFN2, LOC646903, AGT, ABCG8, TMEM247, ATP6V1E2,
CRIPT, RHOQ, PIGF, LOC100506393, TLR4, TRIM67, RPS7P5, CTNNA2, RNF13, LSG1, FAM43A, WWTR1, TM4SF4, PAGE2, FSHR, MTA3, GALNT2, ZNF343, MIR1292, NOP56, SNORD86, SNORD57, SNORA51, SNORD110, SNORD56,
IDH3B, ABCC9, CMAS, HAAO, OXER1, COG2, P2RY1, CAMKMT, ANKUB1, COMMD2, DMRT2, TMC2, MIR3682, GPR75, PSME4, MSH2, IHO1, DHX36, GPR75-ASB3, ASB3, EFEMP1, MIR217, MIR216A, SNORA70C, RAP2B,
ZP4, KDM1B, LOC100130331, GPR149, FAM8A1, ARHGEF26-AS1, ERO1B, NID1, GPR137B, C1orf198, AADAC, MED12L, SERP1, EIF2A, LGALS8-AS1, RPS27A, MTIF2, PRORSD1P, MBNL1, MIR147A, TRIM32, HS6ST2-AS1, MBNL3, PABIR2, ATP13A3,
GP5, ATP13A3-DT, CPN2, LRRC15, LINC00887, SOCS5, HES1, PKDCC, EPAS1, WHRN, ATP6V1G1, DMRT3, LOC100507391, CLHC1, ST8SIA1, MGC2889, PLAAT1, ATP13A5, CCDC85A, LINC00941, GNG4, CPNE4, MME, CFAP36, PPP4R3B,
PRKCE, LINC01139, PRKAR2A, MIR216B, FBXW12, ARHGAP42, SUCNR1, SLC25A20, MIR711, COL7A1, TPMT, NHLRC1, NUP153, UCN2, HEATR1, LYST, TMEM268, SLC31A2, KIF12, AMBP, FKBP15, TSC22D2, ZNF618, TSPYL6, TFDP3,
USP26, GPC4, MIR18B, MIR92A2, MIR106A, MIR363, MIR20B, MIR19B2, CCDC160, MIR450A1, MIR450A2, MIR424, MIR503, MIR450B, MIR542, MIR503HG, RTL8B, RTL8C, HPRT1, PHF6, C12orf56, COX7A2L, DMRT1, AKNA, NCKIPSD,
RTN4, PNPT1, COL12A1, IPO8, CAPRIN2, LOC647323, DPPA2P3, MIR455, TMEM89, SLC26A6, ZFP37, LOC100507537, FLJ13224, SINHCAF, TMEM44-AS1, TMEM44, MIR3123, UQCRC1, CHRM3, ASTN2-AS1, DENND5B, SPIDR, ACTN2, TNFSF8, SELENOT,
LINC00474, POLE3, ALAD, HDHD3, MTR, BSPRY, RGS3, C9orf43, PRPF4, RNF183, WDR31, SLC33A1, LINC01347, ORM2, LOC100505478, TNC, CCDC51, PLXNB1, TMA7, ATRIP, LGALS8, CDC26, SLC31A1, ETDB, PABIR3,
MOSPD1, PLAC1, LINC00629, SMIM10, RTL8A, ZNF75D, SMIM10L2B, MIR4793, CELSR3, EDARADD, KCNAB1-AS2, IP6K2, FHL1, MMGT1, SLC9A6, XPOT, MAP1LC3C, USP15, RPL23AP32, SSR3, SHOX2, OTOL1, RSRC1, KCNAB1-AS1, TRIM59,
ZNF462, CD24, FH, COL27A1, TNFSF15, IL10RB, HELB, IRAK3, TMEM38B, KCNV2, EML4, PHACTR1, DELEC1, KCNAB1, SLC46A2, NBDY, OPA1-AS1, ETNK1, PLCH1, C2CD5, EXO1, GMPS, PUM3, TRHDE-AS1, GPC3,
NCOA7, CT55, SMIM10L2A, INTS6L, PFKFB4, DDX11-AS1, MAP7D3, ADGRG4, DDX11, ZFC3H1, THAP2, FAABTP, DEK, MFSD1, LXN, RARRES1, GFM1, TMTC1, CIMIP6, EDN1, TIPARP-AS1, TIPARP, ARL14, MLF1, KPNA4,
SCARNA7, C3orf80, IFT80, MIR15B, MIR16-2, SMC4, LINC02389, SPTSSB, B3GALNT1, VLDLR, VLDLR-AS1, PPM1L, C9orf152, PALM2AKAP2, MIR3919, TAL2, IQCJ, PAPPA, FKTN, GPR158, OPA1, FAM225A, FAM225B, PLD5, LOC100506804,
COX7A2, CDC50A, SMC2, PTH1R, DYRK2, MYL3, RAD23B, NRADDP, CCDC12, HSDL2, TBC1D15, MRS2P2, KLF4, CHML, OPN3, RAB21, TPH2, HS6ST2, ZNF449, SCARA3, SHISA5, VGLL1, ZIC3, SCAP, AQP7,
MYO6, PA2G4P4, LINC00886, WDR64, RPL6, CDYL, TBK1, EML6, IL12A, SLC66A1LP, PTX3, INIP, TXNDC8, MIR548Z, MIR548C, LEMD3, SOX4, SENP6, KMO, LLPH, TMBIM4, CCDC25, TAFA2, NMD3, MIR32,
ABITRAM, CTNNAL1, OR13C8, GMCL1, OR2T29, SNX30, OR13C4, OR13C3, OR13F1, IFNG, SLC35A5, SLC9C1, PTPN3, KIAA1958, MIR3622A, MIR3622B, NBEAL2, SETD2, TSPAN11, OR13D1, ARHGEF6, BRS3, CD40LG, MIR934, HTATSF1,
LINC00892, GPR101, LOC286367, OR13C9, NIPSNAP3A, NIPSNAP3B, KIF13A, TBC1D30, CCNL1, MIR564, TMEM42, LINC00881, LINC00880, ZDHHC3, TGM4, ELP6, IL22, VEPH1, SMARCA2, BTLA, ACTL7B, ACTL7A, LGR5, CD200, CNTN5,
ELP1, OVCH1, FSD1L, KLHL42, FRRS1L, TMEM245, NFX1, TXN, PYDC2, XCR1, AQP3, CCR1, FILIP1, GMNC, SDCCAG8, LARS2-AS1, CXCR6, LARS2, PTPN23, TRAFD1, ATG3, IL26, LIMD1, LIMD1-AS1, EPB41L4B,
SUSD1, LPAR1, CLU, SLC6A20, CCR9, MISO1, NOL6, CT45A6, LINC01126, ZFP36L2, ATP13A4, IMPG1, GNS, EXOSC7, CDCP1, CLEC3B, LEKR1, UTS2B, MUSK, SAXO6, KDM3B, CSPG5, KIF9, CAND1, MSRB3,
MIR1226, TMEM158, RGS7, HECTD4, CHMP5, KLHL18, RTP3, CCR2, CCR5, SACM1L, CCR3, MIR2053, FYCO1, TRHDE, OSTN, OR7D2, ZNF317, RFX3, RORB, CCDC50, OR2K2, DGKG, PTHLH, TRA2B, LZTFL1,
RASSF3, MUC16, LETM1, SUGT1P1, SVEP1, NRL, CPNE6, CARMIL3, FITM1, DCAF11, EMC9, PSME2, PSME1, PCK2, WIF1, CCRL2, LTF, ADIPOQ-AS1, HS6ST1, IGF2BP2-AS1, TMEM207, BAG1, SPINK4, DNAJA1, CLDN1,
DHRS4L1, ERGIC2, FAR2, CLDN16, RPSAP52, DHX30, B4GALT1, EPHA6, ANKRD18B, ALS2CL, TMIE, CRIPTO, LRRC2, PRSS50, PTBP3, SNAR-I, GNG10, LOC100132146, ZNF483, APTX, DNAJC25, DNAJC25-GNG10, KIF9-AS1, LRRC37A5P, LOC253573,
ANXA4, RTP4, NAALADL2-AS3, NMRAL2P, CCDC91, DNAJB11, SMU1, MANSC4, CT45A2, MRPS35, REP15, SNORD61, RBMX, SAGE1, PRSS42P, ABCA1, AHSG, FETUB, RNF31, MAP3K13, CHMP4A, REC8, TM9SF1, IPO4, TSSK4,
MDP1, IRF9, NEDD8, NEDD8-MDP1, GMPR2, TINF2, OR7G3, OR7G1, OR1M1, OR7G2, ZNF883, ETV5, RTP1, IGF2BP2, TGM1, ADIPOQ, RPL39L, MASP1, THADA, MIR920, KNG1, SNORD2, GRIP1, HMGA2, SLC4A7,
CMA1, PTGR1

Low copy number (966):
TMEM238L, S100B, VENTXP1, LINC00670, FAM170A, ERCC6L, TNFAIP8, GLP2R, RCVRN, PIN4, HSD17B4, PRMT2, TMEM220, DHRS7C, DMXL1, FLJ44635, PIRT, FAM86FP, FAM90A1, CCDC144CP, RTL5, BABAM2, USP43, FAM66C, TMCO4,
CES1, CBX2, LOC653486, LOC100506388, RPH3AL, PMEPA1, FAM209B, CSTF1, FAM209A, AURKA, CASS4, RTF2, GCNT7, MIMS2, ZNF18, MIR744, MTRNR2L3, RBM38, SPO11, TFAP2C, CTCFL, ZBP1, DNAH9, RAP1GAP, NHSL2,
DTWD2, RAE1, MIR634, CHCHD6, CDRT15L2, PCK1, SPECC1, AKAP10, ULK2, SLC47A2, TMEM11, DHRS7B, NATD1, HS3ST3A1, KCNJ12, KCNJ18, DIP2A, SAMSN1-AS1, LOC388813, BMP7, PLXNA1, SALL4, TSPAN5, MGAM, MIR4325,
NRIP1, GUSB, SNORA22, CCT6A2P, VKORC1L1, FAM27E5, FLJ36000, MTRNR2L1, LOC493754, LINC02693, NFIC, GAS7, CCDC144NL, XPR1, SBDS, TMEM248, GTF2IRD1P1, RABGEF1, MIR548D2, MIR548AA2, MIR548G, REC114, TBC1D21, CD276, INSYN1,
CHRNA5, CHRNA3, CHRNB4, NFATC2, GUSBP10, CCT6A3P, ASL, STARD5, TMC3, CFAP161, SAXO2, MEX3B, CRCP, LINC00174, LOXL1-AS1, STOML1, LOC100130849, LOC253044, TM2D3, UNC13C, KCTD7, MAP2K3, LINGO1, STRA6, ISLR2,
GOLGA6A, ISLR, LOC283731, NPTN, LINS1, ALDH1A3, ASB7, STAG3L4, PMS2P4, IDH3A, SKIC8, DNAJA4, HYKK, CRABP1, PSMA4, ST20-AS1, BCL2A1, ZFAND6, ZNF117, ZNF716, ERV3-1, ZNF273, LOC100130451, CMYA5, YWHAEP1,
ZNF680, ZNF107, LOC641746, EDC3, CYP1A1, CLK3, MPI, FAM219B, PPCDC, RPP25, COX5A, CRHBP, SNORA47, ZBED3, AGGF1, S100Z, F2R, NCRUPAR, OTP, MAP2K4, LOC645752, FAM151B, MTRNR2L2, DHFR, TARS3,
ANKRD34B, HGF, GNAT3, GNAI1, ST20, CPEB1, EFL1, OR4F15, TENT2, OR4F6, LOC91450, TBC1D2B, LOXL1, BHMT2, DMGDH, MIR5003, BHMT, JMY, GRIN2B, USP22, SPATA41, LINC01005, ANKRA2, UTP15, BTF3,
FOXD1, TMEM174, ZNF735, ZNF736, OR4F13P, FKBP9P1, ENC1, HEXB, GCNT4, TMEM243, GRM3, RASGRF1, LOC729739, CYP11A1, ABCB4, CROT, TP53TG1, LOC100507472, ACSBG1, IREB2, CTSH, MORF4L1, ADAMTS7, LINC00927, ZNF138,
ABHD17C, SEMA7A, ABCB1, ARID3B, UBL7-DT, UBL7, CD36, NEIL1, CSPG4, SNUPN, MIR4313, COMMD4, IMP3, MIR631, MAN2C1, CIMAP1C, DNM1P35, SNX33, GOLGA6D, GOLGA6C, NSA2, GFM2, ZNF92, RCN2, TSPAN3,
RUNDC3B, LOC644936, SPZ1, CRTC3, HDDC3, PEX11A, MAN2A2, MESP1, TICRR, WDR93, PLIN1, FURIN, FES, LINC00928, PRC1-AS1, PRC1, RCCD1, UNC45A, PRMT2IP, GABARAPL3, ZNF479, MIR184, ANKRD34C, LYPD1, MIR4776-2,
MIR4776-1, SCAMP2, MIR4513, LMAN1L, CSK, CPLX3, ULK3, SCAMP5, F2RL2, WDR41, TMEM171, MIR4804, RNY4, CCT6A, SNORA15, PSPH, LINC00597, CHCHD2, NUPR2, PHKG1, SUMF2, HMG20A, IL16, ZNF713, MRPS17,
ZNF774, MESD, TLNRD1, MIR4514, C15orf40, RAMAC, LOC283692, FSD2, AP3B2, LOC338963, SCARNA15, WHAMM, ADAMTS7P1, GOLGA6L10, SH2D7, DKFZp434L192, LOC650226, ARPIN, MIR5094, ATP9A, F2RL1, NGRN, CIB1, TTLL13, IDH2,
TBCA, AP3S2, ARPIN-AP3S2, SCAMP1, KGD4, C15orf32, CDK7, CCDC125, CENPH, CCNB1, TAF9, SLC30A5, SHISA6, ALDH3A1, ZNF727, UBE2Q2, FBXO22, FBXO22-AS1, CES5A, SPDYE7P, SBDSP1, DMTF1, ELAPOR2, SELENOS, SNRPA1, FAH,
LOC100128573, PTPN9, FAM169A, ZFYVE16, THBS4, MIR9-3HG, KIF7, RHCG, MIR9-3, BCL7B, TBL2, MLXIPL, FKBP6, FZD9, TRIM50, NSUN5, MINAR1, SEPTIN14, CARTPT, TTC23, MSH3, CYP1A2, ZBED3-AS1, DNM1P46, PTCD2,
MRPS27, TNPO1, SEMA3C, MTHFS, ST20-MTHFS, LOC441242, MCCC2, NMB, LINC00933, WDR73, SEC11A, SCAND2P, ZSCAN2, ALPK3, PHTF2, TMEM60, UBE2Q2P1, LOC283693, CERS3, ASB9P1, LOC100507217, BDP1, POLK, MIR3175, TPST1,
BNC1, TM6SF1, HDGFL3, POC5, MIR4515, FAM174B, MARVELD2, RAD17, GDPGP1, SEMA4B, ZNF710, ST8SIA2, HMGCR, SV2B, NIPSNAP2, NRG4, POLG, FANCI, ABHD2, RLBP1, CCDC33, CD180, LOC646938, MIR3654, CAMSAP3,
SAXO5, ETFA, ZNF358, TYRO3P, SIN3A, MBD3L3, MBD3L5, MBD3L2, MBD3L4, ZNF557, EFCAB10, RINT1, MTX3, VPS37D, METTL27, CLDN4, CLDN3, ABHD11, BICDL3P, TMEM270, MESP2, BLM, ANPEP, IQGAP1, LYSMD4,
MEF2A, TMED3, MAGI2-AS3, MAGI2-AS2, LRRC28, IKZF2, VSTM2A-OT1, VSTM2A, COMMD9, VOPP1, FCHO2, EGFR-AS1, SEC61G, FGL2, PMS2P9, HOMER1, LHFPL2, CHD2, CCDC71L, PIK3CG, LIMK1, LAT2, EIF4H, GTF2IRD1, MIR590,
STAG3L3, NCF1B, GTF2IRD2P1, NSUN5P2, LOC541473, ELN, MIR3529, MIR1179, AEN, MIR7-2, CDHR3, CHSY1, ARHGEF18, LINC00924, CCDC146, PEX11G, MCOLN1, FLJ25758, STX1A, DNAJC30, MIR4284, BUD23, RPL13AP17, PDE9A, BAZ1B,
UPK3B, ALKBH7, CLPP, PSPN, ACSBG2, MIR4460, VPS33B, ACER1, ATXN7L1, NAPEPLD, RPL19P12, MLLT1, MDFIC, LGALS9, NCF1C, CASTOR2, STAG3L1, TRIM73, TRIM74, NSUN5P1, PDE8A, CAV2, CAV1, DTX2P1-UPK3BP1-PMS2P11, RGMA,
SYPL1, EFL1P1, DNAJB9, THAP5, MIR548AP, SOAT1, LINC00930, PNPLA8, CLTCL1, LETR1, TES, LINC02903, MINAR2, MIR4633, ISOC1, SEMA3D, RFC2, HPVC1, SREK1IP1, SHISAL2B, DET1, MRPL46, MRPS11, NTRK3-AS1, LINC00052,
ISG20, APTR, GSAP, GTF2F1, MIR3940, KHSRP, SH2D3A, TRIP10, GPR108, RSBN1L, PSTPIP1, INSR, AGBL1-AS1, PSMC2, SLC26A5, PMPCB, DNAJC2, NR2F2, MIR1469, NEB, NDUFA11, NRTN, KLHL25, MIR1276, CAPS,
VMAC, PRR22, CATSPERD, MICOS13, SYNM, RPL36, HSD11B1L, LONP1, GPR85, SMIM30, TMEM168, LSMEM1, MIR3666, LINC01004, LHFPL3-AS2, LHFPL3-AS1, KMT2E-AS1, SEMA3A, PMS2P5, STAG3L2, RCC1L, GTF2IRD2B, PGPEP1L, POM121C, SPDYE5,
PMS2P3, LRRK1, KMT2E, ZNRF4, SH3GL3, SAFB2, ALLC, SSC4D, YWHAG, AP3B1, SEMA3E, SLC27A6, POM121, MFGE8, CENPK, PPWD1, NLN, ANKRD31, TRIM23, TRAPPC13, RGS7BP, IFRD1, EIF3IP1, TNFSF14, TUBB4A,
DENND1C, CRB3, DNM1P41, SLC25A41, SLC25A23, GOLGA6L5P, C3, VAV1, ADGRE4P, CRSP8P, LOC729911, LOC100128568, RANBP3, LOC642366, ISL1, RFX2, DUS3L, ARRDC4, MIR4714, LANCL2, CCL26, GRAMD2B, ZNF366, PTPN12, EGFR,
LOC340357, CIB2, GTF2I, NAMPT, TINCR, MIR3147, MDH2, STYXL1, HSPB1, POR, TMEM120A, SNORA14A, MIR4651, RHBDD2, MIR3619, CLIP2, SGTB, HAPLN3, LOC100303749, HTR1A, DIMT1, MIR4747, UHRF1, ZP3, CERT1,
SPATA8, CCL24, CD70, TNFSF9, HIP1, LOC100287704, PNPLA6, TMIGD2, FSD1, SHD, MPND, STAP2, LRG1, PLIN4, SNCAIP-AS3, SNCAIP, C5orf63, PRRC1, ORC5, FAM169BP, ZNF733P, PHAX, ALDH7A1, LOC645166, NCF1,
GTF2IRD2, SRPK2, ADAMTS19, PTPRS, PPP1R3A, SPMIP10, PEAK1, DPP9, DPP9-AS1, TIPE1, MYDGF, EBI3, LOC100505841, LOX, SRFBP1, COL6A5, PLIN3, TICAM1, H1-4, DPY19L2P2, KIF2A, KRT16P3, PML, TYW1B, SEMA6B,
LRRC70, FBN2, SH3GL1, ANKRD24, CREB3L3, SIRT6, SERINC5, MIR7-3, MIR7-3HG, FUT6, MIR4746, CEP120, PELO, SNX2, PARP8, MARCHF3, CTXN3, BTBD1, FOXP2, LYRM7, HINT1, ERBIN, SLC12A2, SLC12A2-DT, H2BC5,
SAMTOR, ZNF277, SAFB, YJU2, ZNF474, FTMT, ARRDC5, MIRLET7BHG, RNF180, FDPSP2, HSPB3, SNX18, PRDM6, CHAF1A, FUT3, PLIN5, FUT5, PPIC, HHAT, ITGA2, FST, NDUFS4, PRR5L, SMIM15, PDE8B,
ZNF592, SREK1, TFEC, ESM1, GZMA, GZMK, DHX29, GPX8, MIR449B, MCIDAS, CCNO, MIR449A, MIR449C, SLC28A1, MCTP2, ACAN, ARHGEF28, POU6F2, MTREX, ARNT2, DTX2, GAPT, PLK2, CSNK1G3, HDGFL2,
EPM2A, CHSY3, PMCHL2, CACNA2D1, NTRK3, CDC20B, IL31RA, DDX4, MIR581, PLPP1, ACTBL2, IPO11, RAPGEF6, ANKRD55, CALN1, MIR548AE2, MEGF10, CDC42SE2, MAP2K2, ADAMTS6, PRR16, TMEM266, IL6ST, PCLO, ZNF679,
SNX24, LMNB1, MIER3, SETD9, GPBP1, CACTIN-AS1, TBXA2R, GIPC3, MIR637, DAPK3, LOC100507557, TJP3, MRPL54, RAX2, APBA3, MATK, NMRK2, CACTIN, PIP5K1C, DOHH, TEKTIP1, MFSD12, HMG20B, LINC03122, MAP3K1,
UBE2Q2P2, UBXN6, ZSWIM6, LINC00923, CWC27, ATCAY, LGALS9B, SMIM24, FZR1, ERCC8, ZNF608, HMGB2, SCRG1, SAP30, ZFR2, ADGRE1, MET, ZBTB7A, SNORD37, EEF2, ADAM29, ELOVL7, AKAP13, ADAM32, ITGA1,
DEPDC1B, PIAS4, PART1, EMB, SLCO3A1, MIR4276, CEP44, GLRA3, ARL15, FBXO8, HAND2, HAND2-AS1, CROCCP2, PRKCA, HPGD, MAST4, LHFPL3, FCGR1CP, TLE6, CLSTN2, MIR4321, AMH, ASB5, SPATA4, MIR1227,
PLEKHJ1, ERC2, GADD45B, IQGAP2, GALNT7, TIMM13, LMNB2, LSM7, SPPL2B, LOC388692, RELN, GNA15, S1PR4, NCLN, ZNF556, ZNF554, ZNF555, SLC39A3, SGTA, DIRAS1, THOP1, ZNF77, ZNF57, ISL2, TLE5,
SPCS3, MIR1288, UBB, CENPV, NDUFAF2, SF3A2, DOT1L, IGF1R, LINGO3, JSRP1, PEAK3, OAZ1, NBPF1, SRRM3, MAGOH2P, SCO1, ADPRM, MYH3, TMPRSS9, PIGL, SNORD49B, SNORD65, TRPV2, SNORD49A, CELF5,
SNHG29, LINC01002, NRCAM, PCSK6, PIK3R1, MYH1, LRRC75A, WDR17, HSPA13, IZUMO4, AP3D1, MYH4, VEGFC, KHDRBS2, SPAG16
